# FOS (part 4 of 4)

Organism: Homo sapiens
Source: Harmonizome dataset ENCODE Transcription Factor Targets
Set type: transcription factor
Association: target gene-transcription factor associations by binding of transcription factor near transcription start site of gene
Measurement: transcription factor DNA-binding by ChIP-seq

FBJ murine osteosarcoma viral oncogene homolog. The Fos gene family consists of 4 members: FOS, FOSB, FOSL1, and FOSL2. These genes encode leucine zipper proteins that can dimerize with proteins of the JUN family, thereby forming the transcription factor complex AP-1. As such, the FOS proteins have been implicated as regulators of cell proliferation, differentiation, and transformation. In some cases, expression of the FOS gene has also been associated with apoptotic cell death. [provided by RefSeq, Jul 2008] (NCBI Entrez Gene Database, 2353)

Genes, continued:
INTS12, PFKFB4, ST8SIA5, GGA1, PPM1B, PI4KA, PITPNA, CA12, EVPL, RBL1, GART, MIR3189, ALOX5AP, PPP4R2, RARG, SHKBP1, DDX6, AGRN, FLJ45079, FOXR1, CREBRF, PTGES, SNORD19, ASPHD1, CBR1,
LOC100287632, AGFG2, GK, BMPR2, ANKRD27, AGA, DTWD2, ABHD18, PGM2, HSPA13, C1orf220, EEF1A1, GMPPB, FAM162A, FUNDC1, RBPJ, BAX, SH3D19, MT1DP, CIITA, NPHP4, IPO13, MYD88, CEP95, HNRNPM,
DIS3L, ACIN1, DISC2, EGFEM1P, RASSF8, GET3, CADPS2, DHRS4, FERMT2, HEXB, HDAC4, FBXO43, BBIP1, GSTO2, BAK1, RPS19, MMP28, NVL, DNAJC30, SRSF3, LSM11, NPDC1, LINC00467, ITPR3, CCDC6,
DHDDS, CLCN5, CYTH3, ABHD17C, CENPU, PHF20, RSRC2, MAML3, PTGR1, PBRM1, RILP, MIR548W, MLEC, POLA1, LGALS8, SCAF8, NRSN1, ATP1A4, MTMR9LP, PRINS, MOCS3, CCDC120, AIFM2, HSPA9, ANKRD12,
CHAC2, FXYD5, PROX1, SCMH1, PEX1, PUS7L, ANKMY1, PALM2AKAP2, R3HDML, CNOT3, ELOVL7, KIAA0319L, PDLIM5, RNF216, SPARC, HK2, GON7, CDK19, LETM1, SLC35D2, PIR, AKAP11, COL7A1, MRPL48, SPOPL,
KERA, FTO, EML2, GGT5, PACSIN3, COMMD7, PXDN, GLOD4, MORN1, MAP1S, MORF4L1, LINC03147, C5orf34, ERBIN, IL11, PSMA3, ESPNL, FKBP2, N4BP3, RELL2, MAPK10, ASXL1, PPP1R12A, PLIN5, NMU,
MIR1260B, S100A16, C2orf42, PHLDB1, NTPCR, CALD1, RFC1, COG5, PES1, ENHO, NEK10, DCBLD1, RNF168, NEIL3, POGLUT3, PLAG1, JKAMP, PSMD9, EPHB6, DHODH, RPAP1, EID2, MTRF1, CEP41, OR52D1,
NECTIN4, ABI1, PLXDC2, HSD17B12, BBS5, CNTN1, RPL41, MIR3654, PI4K2A, LINS1, BAG2, ACOT9, FLJ46066, ARF1, CLIC3, MIR4492, POLR1C, CDK18, BICDL3P, DTD1, HSPB2-C11orf52, PDZD9, DAPK3, CCDC186, CHPT1,
KLHL15, QTRT1, HAS3, ERAP2, NTMT2, HSD11B1L, ITGA6, RRS1, CST9, MIR3130-2, ALKBH8, SEMG2, C11orf65, PCGF1, CAP1, LETM2, NCKAP1L, PIGS, CTDP1, SEC63, DORIP1, KCTD11, GRAMD1A, INCENP, CREM,
GTF3C3, LOC100268168, B3GALT4, FSAF1, EMC6, DERL3, CCDC12, ANLN, MED22, RNF4, NDUFS7, MIR554, FAM66B, DYSF, MYG1, TENT5A, MYNN, H2AC12, BAGE5, DDX47, ARHGAP21, SNORD42A, CNKSR1, MIR542, RNF135,
GK5, NDUFA9, RAB43, MYO6, RND3, SIRT3, HRNR, RIC8B, EIF3M, AVPI1, PSENEN, GSTO1, SNRNP35, SLC12A9, LOC148696, FBXW5, RAP2C, PUS10, NPC2, IL17RE, GAS1, CLIC4, SRP19, DENND6B, PITHD1,
MIR3115, MIR374A, ACTR1B, OSMR, IBA57, GEMIN6, PCDHB2, BRINP3, HES6, SDHC, EPCAM, POM121L2, HMG20A, KPNB1, MIR30A, KLHDC2, FBXO2, SLCO5A1, FTLP10, PITPNC1, NKIRAS1, NBPF1, APOBEC3B, FAM50B, ARRDC4,
INO80C, SNORA64, OSBP, MAN2A1, SNORD139, A2M, RAD21, SFSWAP, PRKCD, LOC339874, GBP1P1, PRSS12, SP140L, MTHFSD, IL32, MBNL3, LYRM2, NME7, ALS2, C21orf58, FAM114A2, GPR180, NUDT19, BLCAP, ELL3,
ABTB2, RPUSD3, DAZAP2, SLC7A6OS, NCOA2, PRKAB2, RBM6, POLD1, PRRG4, RABGGTA, MIR4295, ADAM23, EPB42, RELT, MIR3165, ALDH1L2, MIRLET7I, RHCG, SELENBP1, MIR4784, AFG2B, LINC00174, ZFTRAF1, RAB3A, C2orf78,
RPL12, BRPF3, COPRS, INPP5F, RNF39, FANK1, PLEKHH3, PPARD, ARHGAP32, AP4M1, OR2A14, ERO1A, SCAMP2, FAM225B, GAS2L2, IRX2, SLC37A4, NOC2L, LRRK2, FOXD1, RBP4, DEFB134, ACSF3, CATSPERB, AIMP2,
ABCF2, MTCH1, IVNS1ABP, ARID5A, LOC727896, ATM, ICAM4, MORF4L2, CYB5D1, CIAPIN1, EPHB3, PRR9, AKR1B15, PANK4, POLH, DERA, RAP1A, RSL24D1, SNORA14A, SAP30L, MTCP1, ISL1, GAREM1, POU2AF1, HSD3BP4,
CNNM3, MTHFD2L, HINT2, HERC6, SPMIP2, LOC642846, LNPEP, POLK, DHX8, FAM86C1P, AUH, LOC100506746, MYH7B, FKBP1A, PAPSS2, SPG11, GCH1, PDE4DIP, SLC6A13, MAPRE2, LOC339593, KLF16, DHRSX, SH3KBP1, DCAF16,
SLIT3, SLC19A3, MIR4449, CALCOCO2, B3GALT2, KCTD18, AIM2, GLYATL1, PIH1D2, HAO2, AOPEP, FBXW2, AMACR, RTEL1-TNFRSF6B, MITD1, PTER, LDHA, CACNB4, FBXO31, CARD10, FGF18, PTOV1, CPEB2, CCN1, MIR99AHG,
LINC00474, SETX, FADS3, ASB8, LINC00254, ECSIT, GLI2, MMUT, SERF2, MIR135B, SMAP2, ITSN1, LOC100130880, RPS26, PNPLA8, MIR4520-1, CH25H, PITPNB, GPC6, SH2D6, RAPGEF5, MIR2276, MCUR1, GNRHR, FBXL12,
SLC6A15, SLF2, ABCA10, SIN3B, EEA1, NME9, DNAL1, DYNLRB1, B4GALT1, CCDC137, CCDC8, HCAR2, BIN1, MAP7D3, RNF217, SMAD5, ENDOV, FMC1, MTFR1, PRND, BCAN, SNORD54, DDO, SENP3-EIF4A1, MIR762,
IRF2BP2, CBX3, SMG1, ERG28, ATP6V0A1, SLC4A9, OR2G6, SPIN1, PI4K2B, MIR3184, TRAPPC14, FOSL1, KDM1A, MAFA, H3C1, SERPINB4, SMG6, RRAD, LRWD1, RABIF, NUP37, MIR1539, INHBE, CRTAC1, COPS8,
RPRD2, FLVCR1-DT, IMPA1, LPAR5, IFI35, CALHM3, DHCR7, BHLHA15, BRAP, GTPBP8, APOA5, PGLYRP4, DEFB110, HERC4, CC2D1A, CMTM2, HDAC2, PAFAH1B3, SLC29A3, ARHGAP22, LOC100287042, MRFAP1L1, OR10H5, SH3BGRL2, MIR3663,
LRRC57, MMP13, BRD9, SBK3, GJA5, POLR3H, RAB5A, MSGN1, DLX2, BPHL, CLPTM1, GIPR, SMARCA1, AMIGO1, SRSF1, ACTN3, NFAM1, CIDECP1, SNORD83A, MIR4442, KLF9, LRRC70, DYNLT1, CLTCL1, CEP152,
CHMP2B, RUNDC3B, PPP2R1B, RPS27, FBXO47, ASIC3, EPHA2, PROSER1, POLE4, MOSPD3, RITA1, PSTPIP1, MIGA1, LEPROT, ASPHD2, QTMAN, SNORD12C, GAS7, NFRKB, MIR3688-2, ATOX1, FBXO3, JUND, PRXL2A, ARIH1,
RPL23, HPRT1, GLYAT, CPT1A, PPAN-P2RY11, SPNS2, SPANXN5, ELP1, BARHL1, LINC01011, CDC14B, EIF5A, HOOK2, CRNDE, PPM1D, IL36RN, SGCE, ENAH, LINC00239, ARMC1, ARL14, SEPTIN2, PLBD2, OPLAH, CAPZB,
COMMD10, KDM1B, LRTM3, PLAC1, CGRRF1, CRY1, OTX2-AS1, LOC400620, MIR548G, SCAND1, MIR155HG, EGLN2, RBBP9, DERL1, RNF40, CTNS, PPP1R36, SLC2A4RG, AGT, EYA3, RPL36, EXD2, LOC100507501, MARCHF2, PMM2,
LRRC72, ADHFE1, NXF1, MGST3, NOP14-AS1, HSFY1P1, SLC8A1, KRT6B, ERLEC1, MIR1282, RAPGEF1, RNF113A, H2BC8, GXYLT1, ID2, DISC1, MRPL49, SCGB1D2, DRC8, DSCAM, SIK2, MORN5, SNORD45C, GIGYF2, OR56A5,
MIR591, SCARNA2, CD320, ACAD8, SSR3, PXT1, MBOAT2, BTF3L4, INPP4B, FBXO16, LAMC2, COPZ1, MIR421, RPL21P28, IL6R, MET, SCRN1, MIR4483, QDPR, LOC645513, CS, FTL, KRTAP4-2, ABL2, H6PD,
NSUN4, TMEM267, PABIR1, DYDC1, AGAP3, NTMT1, FZD1, PIAS3, RUNX1, PXK, CEP57, BLOC1S1, DUSP13B, KIF7, LMNA, COQ10B, NOXO1, PCIF1, ALS2CL, FNTB, FKBP1A-SDCBP2, RBM26, SNORD114-18, PTPN22, PLEKHG1,
CEP120, PARP8, MIR548AD, CHEK1, EEF1AKMT3, CSRP1, SNRPA1, OCIAD1, ELL, JAG1, CAPZA1, PLPP5, POU3F2, LMAN1, KLF5, G6PC2, CAPN7, PANK2, RHBDL2, CA3, INO80E, NCF2, PPP4R1, CDH16, P3H1,
EPB41L4A, GGA3, DNAAF4-CCPG1, MIR4531, ARHGEF11, GATAD2A, AARS2, MRPL15, IL20RB, ANKZF1, SLC10A7, PPAN, LDLR, ARHGEF10, NAF1, NXPE2, NXNL1, EIF2D, NUMA1, AFG1L, MED25, PDE11A, PRR34, SNORA16A, MIR4519,
JADE3, KRTAP23-1, SNORD101, IL10, GUCA2B, RBSN, ECHDC1, BICD1, NAA15, RAB27A, COA6, DNAJB13, COL6A4P1, FAM110C, MRPL22, MIR210, MTARC1, CUL3, GPSM2, ASTE1, HIVEP1, RRAGB, EMC4, SLC5A12, TENT4B,
HLCS, KPNA1, B4GALNT1, HEPACAM, LY9, ADAMTSL4, HIBCH, MIR4657, PIH1D1, KRT6A, STARD13, MIR4276, CD99P1, DCTN4, SLC60A2, GPR132, MBD1, MFAP3, C10orf95, PRKD3, HBQ1, SLC39A12, NHLRC3, IFT43, FGR,
LYN, ERCC6L2-AS1, E2F5, SELENOF, COL5A3, INTS8, MIR589, PET100, MORC2-AS1, SLC26A9, MRPL2, IMMT, SKP1, SLC11A2, HNF1A-AS1, EPM2A, ATAD1, CNTD1, GANC, MEA1, CALR3, AFAP1, CEP350, SGO2, CTH,
NLGN1, DMBX1, LY75-CD302, CD160, LOC149950, MYH16, CSPP1, RFWD3, SCD, EIF6, MARCHF7, PNMT, BTBD7, RAET1L, FLJ21408, SDHAF2, C1orf54, SPMAP1, CRELD2, MIR1181, AP5M1, ECD, FDX2, NSMCE1, RAD52,
H2BC26, SNORA37, CYLD, MTERF3, ID1, CCDC191, SMARCB1, SLC66A3, PSTK, APCDD1L, RNF24, FBXO17, NPM2, COX18, NAA25, REEP5, ADCY9, EMILIN2, SMAD2, AMZ2, DNASE1L3, SNORD125, ACCS, PI15, GTF3C4,
LSG1, PRH1-PRR4, KAT6A, CHN2, ERF, H2BC11, NOM1, ARFGEF3, BBS12, RAB4B, GALNS, APOC1P1, GATM, GPALPP1, STAU2, NICN1, KIAA1671, HSPA8, LINC01549, CCR9, MTNAP1, ADCK1, PRKAG3, PTBP1, CFAP210,
SMC5, RFTN2, ANKS1B, ABI3, IARS1, APOO, KIAA0586, CLINT1, LAMA3, SF3A2, PRR5L, CCDC81, CROCCP3, CENPV, STAT6, NPAS2, LUC7L3, MIR3926-2, SLC6A6, LUZP1, SCYL2, PAIP2, RTN4IP1, CRYGN, EZR,
RUMY4, CDKL5, PTPN6, CBARP, RANGRF, HSPA14, ANKRD2, RPL15, MIR4733, REXO4, KHDRBS1, MIR658, KLHL30, KLF6, RAD51AP2, LINC00240, LIPT2, NOD2, LINC00488, PARP1, SLU7, STMP1, C16orf95, MIR2116, LGALS17A,
ATP6V0B, LYLDT1, RABEP1, ANKRD42, MTRNR2L1, SPTBN2, PTX3, CHD4, EIF2B4, MRM1, CDK17, SPIRE2, LOC100133091, POLR2L, FCSK, RSPH4A, PPM1F, CDK12, SERPINE3, COQ8A, SPATA4, HMGN5, TENT4A, F13A1, LTBR,
MIR548AA1, BCKDHB, SLC26A11, DCP1B, EOGT, S100PBP, MYL2, ADAT1, PPP4C, DNAJC4, SELENOH, DAG1, MIR583, SIRT2, SPATS2, PTHLH, RAB8B, CBR4, DDX60L, COX7A2, LOC145783, SPAG1, PLIN3, ADO, ALDOA,
IL6, D2HGDH, KLHL17, CDC6, GLT8D1, BROX, ST7-OT3, EVPLL, RFT1, PYCARD, PPIG, ATP5MC3, BCL7A, FAAP24, ADRA1B, BMS1, RPN2, GLIPR1L2, FMO4, DCAF8, PRMT7, LYSMD1, CRABP2, SNHG6, JUP,
GBF1, MIR3120, OR2A5, SNORA70G, COX17, PPP2CB, GATB, BUB1, PSAP, KRTAP2-4, MXRA7, RPL13A, KDM4C, MIR423, KPNA2, POGLUT1, SNORD24, LOC100288181, G2E3, GUCA2A, CCDC88C, CIBAR1, MRPL28, PLCD3, MAP3K3,
SNRPB, CRB3, RNF180, GAB2, RAD18, PEAR1, FBXW11, NCLN, NRXN3, MIR651, SLC35H1, OMA1, HPS6, CCDC197, RALGAPB, CD248, NTSR2, MAP4K5, ATF5, SESTD1, SERPINB8, RFX3, MISP, SLC16A13, PRUNE1,
BACE1, PTPRQ, PTENP1, EXOC1, NT5E, DPYSL3, CA9, RPL4, CCDC39, TIMCC, LAMTOR3, GRM8, HOXC5, ATP6V1C2, CLCA2, APPL1, MXD4, H2BC5, CALHM5, ITGA7, ENKUR, CX3CL1, PNPLA7, RPS16, SLC26A7,
POLR1D, FBF1, CLDN1, IPO4, MRPL24, CECR3, HIVEP2, C19orf12, PYGL, NRBP1, RNF224, PIM1, JMJD4, ARCN1, OGDH, ALAS1, MIR3978, CLRN1, DDA1, GATD1, LGMN, MGC12916, ARMH4, MIR190A, STARD3NL,
SLC18B1, ELOVL5, INPP1, SNX27, AASDH, MIR676, HINT3, LONP2, BTN2A3P, RAD9A, SLK, ECH1, PHYHIPL, R3HDM1, PEX7, COBL, FAM53C, AKIRIN2, MIR563, BORCS7, ETV3, MIR3143, ERAP1, GANAB, ABCA3,
PITPNM1, COPS3, SLC2A8, ORAI3, CCDC134, IQGAP1, PARP3, LEMD3, RNASET2, INKA2, PWP2, HSP90AB1, GPATCH2, MIR718, ACVR1, PRDX6, H2BW1, SNORA69, HES1, PIK3CA, ATXN3, OR2F2, ATF6B, FBXL4, CHIA,
DDX5, HEATR6, GABARAP, GRSF1, BIRC6, SHMT1, DNAJB12, CBX3P2, FOXRED2, PDZK1, DDX1, HSD17B7P2, PRAG1, PTBP3, KEAP1, LPL, KMT2E, ATP5MJ, BICD2, CYP2G1P, H2AC6, BORA, CHTF18, PLAAT2, SERPINA3,
MBD5, RAB21, DMP1, DDAH2, LY6E, LINGO1, APOBEC3C, EMP3, PPP1R7, CORO7-PAM16, OLAH, H2BC20P, GULP1, FABP3, ITLN2, RCAN2, PER2, HYKK, NRON, EIF3A, SLC22A5, DRC1, LOC100130238, STYXL2, CDKL3,
ARSB, ERP27, IL20, DXO, BNC2, RIOK2, SGK3, HOXA5, POFUT4, AATF, PCDH10, MIR365A, SEMA3B, PAPPA, CDC27, LOC100128361, AFTPH, PIGK, MED26, GAPDH, KCNK5, ST20, TMEM273, ARAP1, PUM1,
HACD1, MANF, MIR3656, ABCD2, CUL7, MIR4669, GAS6, KRT18, CAPN2, LYPLA2, IL24, ATF1, SNORA14B, EXOSC7, SPNS1, SLC22A23, SFTPA2, RINL, LDLRAD1, MMACHC, NRDC, ARMC6, FBXO7, FRMD5, LINC02693,
ROMO1, CSN3, OGA, INKA1, RPL36AL, SEPTIN9, SPSB1, DNAJC25, PIGA, GNAI2, CFAP95, FAM167A, FAM234B, ADAM9, SDR16C5, MIR4265, FAM161B, SLITRK5, PPP1R9B, ANP32E, HP, ARHGAP5-AS1, NAPSA, CRYBB2P1, SPRR1B,
DHRS1, CCDC91, GCKR, ARV1, MRPS28, KHSRP, NGRN, GLI3, DEFB113, SNORD61, ALDH7A1, FDXR, SMAD3, SLC16A4, LMOD3, FAM241A, CTR9, FAM161A, KNDC1, RASSF4, ASCL2, RBM27, MIR4491, CREB3, NMNAT1,
CYB5D2, CASP10, MTMR1, MSX2, FLRT3, MAD2L1BP, E2F2, STARD7, AMBRA1, PKN3, MIR34B, NKAPP1, MIR4476, FAM156A, MPHOSPH10, PICSAR, OR8D1, MIR759, LRIG3, MFGE8, RHEB, IFT74, BCL7B, POLR2C, CACNA2D3,
NDUFB6, COX6A1, NOP14, OR51B4, CDCA3, COPS4, RBM48, HEXA, PLA2G12A, CA2, MB21D2, MROH6, LOC285847, MIR3925, HSBP1L1, SPRY1, MIRLET7A1, NINJ1, CRCP, ABCC2, FRMD6-AS1, CROCC, ORC2, MED8, MARS2,
ILF3, DDAH1, MEAF6, CAPG, PRDM5, METTL5, RPS10, CLK1, MED17, MICAL1, COPS7B, PXMP4, PLEKHG4, SLC12A6, FAM81B, LRRC23, KMT5A, EXO1, BRME1, PIK3C3, EXOC6, RAB11A, CFAP418, PIGO, RFX1,
MIR330, LRR1, SMAD1, APBB2, CEP85, ARNT, ILK, PRMT8, LAD1, ORM1, RMND1, SACK1A, SNORA51, AZIN2, SLC25A13, ALG10B, APOBEC3H, CALHM6, BCAP31, SNRNP200, ACVRL1, FKBP8, B3GLCT, NAPEPLD, GZMK,
LONRF1, H2AC11, CPEB4, MIR3653, IRAK4, OXA1L, CDIPT, OCLN, CCL22, MOB4, PUM2, NUCB2, CNN2, PAPSS1, GALNT7, CTXN2, POLR1B, CDC25B, SLC23A3, LOH12CR2, MXI1, HK1, CARD8-AS1, NBEAL2, POLDIP3,
LOC644838, SLC35E1, RAD54L, CAMLG, MIR17, KLHL8, SRPRA, KIRREL1, NEURL4, SRRT, MPC2, RAB10, LRRC45, H3C12, STAT3, IL33R, HES4, MIR125B2, DDX19A, CLMB, FBXL15, CCPG1, CCNT2, DDX60, GPR82,
ATP6V1A, CDA, MNS1, FUT2, DGKH, ALPK1, CD40LG, PSME3, FGL1, EMC8, BYSL, POLR1E, GPR137C, NDFIP1, SMIM13, GTF2IRD2B, PRPF38B, SLC35A2, SRP54, RAB39A, MIR660, CFAP20DC, LTBP4, LRAT, MIR3193,
GTF3C2, PHKB, CHRAC1, DQX1, IGFL3, EIF2B2, SNORA71B, ATXN2L, CHPF, BRDT, PRKCH, MFN1, NCS1, ARMH3, DERL2, ITFG1, SDCBP, LINC00272, BACC1, NUP214, SLC9C1, PFN2, CPM, SLC35E4, FCRLA,
DLEC1, MUSK, EGOT, GABRA1, MARVELD2, GID8, POC1B, DHX35, SNX29P2, FOXC2, BLVRA, SLC75A1, LOC100128531, OSER1, HOXB4, FCRL6, KHNYN, MEPCE, GSDMC, GNAQ, PALS2, LOC643542, COG4, RPL24, DCAF13,
STAB1, IL4, LINC02897, SPDYC, ELAPOR1, ISX, METTL25B, PPP1R3D, KRT72, CYP39A1, SPTA1, LAMB2, ARL8B, MON1B, CTSO, LOC100506314, H4C11, ANKFY1, KDF1, EPPK1, ADCY4, BAZ2B, PSCA, FUCA2, ATP1A1,
MCOLN1, ARAP3, PTPRB, CCAR1, TENT5B, DBF4, CTDSPL, FANCI, PRDX5, MAPRE3, ECM1, SMIM3, SLC27A4, BTBD10, EBNA1BP2, CEBPZ, SP2, NDUFB7, KRT78, SLC9A7, LOC100129917, SLC39A8, RPS9, HERC5, CABLES2,
MIR4708, DNASE1, LMBRD2, REXO2, C4BPB, LOC100506990, OR52W1, DHRS13, AADAC, HOMER1, ASCL1, CUX1, DUXA, OSTC, ASPSCR1, EEFSEC, SERGEF, MIR4301, CETN2, NDUFS1, NCK1, SKIDA1, DNAAF8, OR51F2, FNTA,
PYCR1, BBS10, IFI27L2, MANEA, MIR4530, AKR1B10, CBR3, ST8SIA1, IDS, OR4K5, ABR, AP3S2, CHADL, MIR4280, DPP3, CAST, SCRG1, ADAT2, CCDC70, ADPGK, DDX23, OR4N2, C2orf15, PFDN2, ENSA,
ADSS1, PNPLA3, HIP1R, SCN2B, LMBR1, OR51Q1, RPL7L1, RBM43, MX1, CPN2, MAGI2, ATF4, FANCA, SERINC3, DNAAF9, HCN3, ANKRD37, CSRNP1, AHCY, PARK7, SLC45A3, MRPL1, LOC339166, MREG, NAA38,
MIR4466, CASP3, LOC283922, MIR4634, LPIN1, EPM2AIP1, SLC26A4, ENTPD4, SPINT1, SP4, MIR623, EEF1AKMT1, RELB, FGF2, PHACTR1, RPL36A, LTA4H, NT5DC3, EPC2, CREG2, C11orf68, MACC1, DCDC1, CGGBP1, DTX4,
RANBP3, RIOK1, LOC728819, RNASE4, CACNA2D1, C11orf91, RTRAF, NUCLEOLIN, RAB38, MAPT, HOXC9, MRPL57, FNIP2, MTHFD2, ISCA2, GCSAM, LOC150776, C5orf15, PTRHD1, BBX, ACTC1, CDC42SE2, ADCY8, LRRCC1, DPP8,
SLC45A4, STAT1, KCNJ2, CR1L, ITGB5, KRT75, IRS2, SACK1B, SH2D2A, RBM4B, BCL2L1, POLR3F, SLC39A3, SAFB, PIERCE1, BAGE, MRPS14, CDC5L, IGSF6, SNORD43, ELOVL1, MEX3C, KTN1, SIRPB2, C1GALT1C1,
RPL32, SPA17, GNAT1, LOC100506083, CDC20, C16orf96, DR1, ASCC2, RHOA, CHEK2, DLEU1, RTN4, CREB3L3, MLXIP, PLPBP, COG2, IL36A, HEXA-AS1, AP4S1, RSRC1, KLC3, SPATC1, HMMR, OGG1, INSR,
RUFY3, CENPC, USF3, MDH1, LTV1, NDUFA8, MAPK12, LDB3, DEFB135, E2F4, MBLAC2, EPC1, SETBP1, ACOT1, AFDN-DT, SNORD114-20, KRTAP1-5, CWC22, POLG, MCRS1, NIPA1, MIR4526, CMTM7, DPM1, PRPF39,
RIMKLB, KIZ, PAPLN, CLEC5A, HROB, ARMC9, PHLDA3, SLC67A1, CUL1, RPL17, SCARA5, CCNF, MIR4534, HEMK2, NEDD4L, MOB2, GNAI1, SLC8B1, LOC100287015, SFXN3, KIF3B, CALCB, BPNT2, LY6K, FAS-AS1,
LOC644656, FAM24B, ATXN7L3B, CTNNBL1, IFT52, PRSS53, HTR1A, CPNE1, SLC13A4, CCNL2, HYAL2, PEX13, RABGEF1, CALM3, MOSPD2, RNF216P1, BCRP2, PDZK1IP1, HNRNPF, ABCD1, BAGE4, LOC100505918, MIR4472-2, SH3BP5, RHBDL1,
ACTMAP, PELO, PPP1R27, RPRD1B, IL7, MIR548J, LDHC, RP2, BET1L, SELENOK, LOC283914, MYDGF, GPR87, MIR320A, NDUFB9, NUP35, PMM1, NFAT5, CCDC57, LOC100289650, SKP2, DDX3X, LINC02914, NAPA, NPLOC4,
SENP1, GAS5, EIF3K, H2AC7, OSTCP1, NR1H2, BRK1, KLF7, FFAR2, MLLT1, MT1B, HNRNPA1L2, MIR4325, AMFR, FAM117A, SEPTIN7, MMRN2, CREBZF, RHOC, PCDH7, RHOV, SENP2, MIR3973, SCARNA16, S100A11,
EMC10, BCAP29, DAPP1, DNAJB5, HIGD1A, CHRNB3, CRTC3, MAP7D1, MST1L, ANXA4, PABPC1, MIR4674, SH3BGRL, RAB40B, ABCB7, DNAJC12, SLC9A5, ADAMTS4, DOK7, P4HA1, ANKIB1, CCDC86, GEMIN8P4, FAM180A, PPP2R5B,
LAMA5, ATP6V0E1, CACNB2, DSCR8, BLNK, CDK4, NPAS3, CFL1, POU4F1, MIR103A2, SLAMF1, RBM7, LOC143188, JPX, BNIP1, ZNG1E, INPP5A, BLOC1S5, PLS3, MED19, CELA2A, AFDN, SH2B3, SEC22A, LRPPRC,
HELQ, CLEC6A, H3C7, RAD17, PHF23, LINC03042, PROB1, NEMF, GM2A, DHRS7C, RABGGTB, ACBD4, RIOX2, LOC100630923, CXCL8, NSDHL, AK2, HADHA, MCM3AP-AS1, CALHM4, SARAF, HSF1, GET4, ADISSP, MIR218-1,
CLDN16, ANGPTL2, BANF1, OR9I1, PRPSAP2, PIK3CG, AKAP4, ARHGAP17, RPL22, LAGE3, KAZALD1, SNORD114-30, CARM1, OSBPL11, RB1CC1, LOC151475, OR4D5, RPP25, POMGNT2, FANCL, HTR3D, C14orf132, MS4A5, CPA6, RAET1K,
ATP5MC2, LOC100128288, MAGT1, RPH3AL, NR1D1, PCDHA12, SH3BGRL3, NLRP3, SLC33A1, CHM, FRRS1, S100A6, SDAD1, LINC00862, CCDC163, REXO6P, FATE1, SMCO4, E2F1, FAM78B, MSH6, POLR3E, OAT, NOTCH1, KLHL11,
SNRPE, HDHD3, CLEC4C, GLB1, CEP97, MRPS23, PRRC2B, RBM34, LY96, CUTA, MIR933, CTNND1, SLCO6A1, GLRX2, GPR156, GPR149, DIP2B, NABP2, REV1, CDCA8, CTSD, OBSL1, NGLY1, ACTR10, SPSB3,
HPS1, CAD, GPR141, SPATC1L, PICALM, OR13C2, OTX1, SLC29A2, NDUFA1, DNAJC19, LAG3, SNCAIP, MSLN, MIR144, LRRC37B, SNORA56, CAPN8, OSGEPL1, NDOR1, LOC388553, MAGEE2, SEMA4D, FBXO27, CLOCK, RNF121,
COQ6, NECAP1, RPL21, ABCB8, KATNIP, METTL13, PGAP1, H2BC9, ERICH5, RBM18, C1orf116, EPCIP-AS1, MRPL18, DPM3, NEDD4, ARMCX5, SGPP2, ATAD5, ARMH1, MINDY1, DEK, GFER, RTL6, NR3C2, KXD1,
CFAP58, MFSD8, PTTG1, SEL1L2, LANCL2, MIR4663, CLCN2, PIBF1, SNU13, EIF1AD, MIR569, CENPI, MICOS10, BACH2, CARD16, ADAMTS9, C5orf22, C8orf44-SGK3, COPS7A, SPMIP7, EIF2AK2, BNIP3, ARFIP1, JCHAIN, PHOSPHO2,
DNAAF11, PMS2P1, G6PC3, COX6C, ATP5IF1, ERCC6L, BAZ1A, AP5S1, CCNB2, CBX2, H3C2, SCLT1, MIR24-2, PRPH2, MIR191, SRRM1, CPAP, ATG12, WASHC2C, NFE2L2, PPP1R3E, CNBD2, CKAP4, MIR4633, ARFGAP3,
BSDC1, MDC1, GNS, C17orf58, MIR125B1, DGAT2, AK7, PHLPP1, RUSC2, HAUS2, LOC100133286, MSRA, RTF2, MIR100HG, ATOSB, NECTIN3, CEP63, ATP6AP2, GGNBP2, PTPRZ1, MRPL55, OS9, SNORA71A, COQ3, CARF,
AHCTF1, HIRA, LOC339803, MC1R, GFM1, FCN2, KLHL12, CTTNBP2NL, NDUFA12, TRIR, LOC256880, EVI2A, RAC2, RFC5, PSMD5, ST6GALNAC6, CENPL, CTDSP1, PFN1, ANKRD46, SAMD8, TLCD3A, MIR548Z, MSI2, STAT5B,
C11orf86, RNU5F-1, LOC100505715, FER1L6-AS1, CCNE1, LSM12, SPOP, LOC100630918, MIR20A, RPL3, PALM, CSE1L, SNORD11, CCL25, PLK1, NDUFAF1, ROR2, PLP2, C6orf62, JOSD2, IL6ST, MIR4281, LOC100506895, FAT1, PHF14,
SECISBP2L, GEMIN2, NUDCD1, FGFRL1, DSCC1, RIN2, SNORD114-22, PSMA3-AS1, PSME2, OR5AK4P, DANCR, TNFRSF10A-DT, CFAP57, RANBP2, S100A5, VPS35L, MOGS, C2CD4A, CPPED1, SNX32, EIF3F, ITCH, H2BC6, SLC35A1, H3P6,
ANAPC16, COASY, POGLUT2, GABRG2, PTGR2, PCK1, E4F1, ELF3, DEPDC1, CHCHD3, FANCG, SNORD114-27, MBIP, SERPINA13P, IWS1, SIRT1, ALKBH5, ERI1, CPSF2, RPLP2, FDX1, CYB561D2, SAP30, PLEKHG7, CACHD1,
MARK2, SEMA7A, EIF4EBP3, HS3ST3B1, PILRB, C12orf75, HDGF, MMP19, SEC24D, GJA9, IRAK3, FYTTD1, PRR11, SRP14, H2BC14, FASTKD2, PDXK, AGR2, ABCA7, CD109, LINC00520, ATAD3B, LGALS12, CYP4V2, MAPKAPK3,
SCGB2A1, ATG3, ERH, CFAP144P1, MYLIP, ERV3-1, HP1BP3, LRRC59, DNAH14, NIPBL, PEX12, MKKS, CHPF2, STARD5, RALGPS1, PHF10, FCRL2, MASTL, TASOR2, EIF1, MRPL32, PTGER1, PIGV, MACROD2-AS1, CYP1B1,
MIR548F1, ARHGAP33, FBXO22, ANTXRL, EIF2B1, SAA2-SAA4, CXCL14, GATA3, LOC399715, DNAJC7, SNORA16B, LOC100506497, APOBEC3A, RPS12, DENND2B, LINC00472, NDUFA6, ASCC3, PODNL1, RAD9B, MED18, CHST12, MBNL1, PTPN13, LPAR6,
SNHG3, AKT3, MCL1, KRTCAP2, SNX21, SPIN3, CLEC11A, PTGER4, PCCA, PTN, MIR23C, MEIS1, MCCC1, E2F7, IL19, AASDHPPT, LPAR2, ERP29, ATP6V0E2, PTGS2, SLC25A35, BDKRB1, GTPBP1, CDC37L1, SDC4,
KIF18A, BTN3A2, CA13, PXDC1, MEGF8, GLE1, SART1, CTNNB1, DEPTOR, MAP3K7CL, BAGE3, HSPA12B, CD300E, DPF3, NAT10, PRNP, NUDCD2, LRRC24, SREK1IP1, MYSM1, SNORD114-31, DMAC2, LY6D, SHB, PLCL1,
RIF1, LRP11, GNPTG, KNL1, PHTF1, RAP1B, HTT, FLG, BAZ2A, S100A8, GPRC5A, BCL2L2-PABPN1, F3, F2RL1, EHMT1, BOD1, IL7R, PSPH, MIR301A, H4C3, DET1, FAM168B, DNAJC24, C19orf44, HELZ2,
AAR2, CRLF3, BLOC1S4, CAB39L, MIR4748, SIK1, DTNBP1, GOLM2, FOXN2, GJA9-MYCBP, HDAC5, RFPL3, FOXK2, NLRP1, DPM2, COPG1, MIRLET7BHG, PRR14L, SMPDL3A, HPS3, ODAD1, PEX11G, MIRLET7C, PGP, BLID,
POLQ, RRN3P1, RPL37A, KRT16, MAP9, SAE1, PARN, PGM5P2, MIR203B, PRO0611, SNORA5B, PNRC1, SDF4, PHIP, ATG4A, RPS10-NUDT3, FOCAD, MTREX, PRKAR1A, KIF20A, ITGA1, CDKN2AIP, GYPC, VSIR, CRNN,
NRTN, ABLIM3, MIR3150A, SDC4P, MIR22HG, NAMPT, RAB11FIP2, NOL4L, SMC1B, KIFAP3, CUL5, DTX3L, COL18A1-AS1, GPR101, FCHSD2, ADGRG3, SLC67A2, BCCIP, ECHDC2, EML5, KIF18B, RHEBL1, SGF29, SLC9A3-OT1, CTSE,
ITGAV, SF3B1, CD34, PYCR3, RAB40A, DHX37, KPRP, SP110, CHD1L, GUK1, CNOT6L, KAT6B, NOP56, IFIT2, ETV5, C1QTNF3-AMACR, DAB2, IGF2R, C2orf69, RNF13, NHERF1, GPS2, OTUD6B, MIR146A, SF3B5,
MTHFD1L, ARL14EP, LOC145837, ISCU, AAK1, CYBC1, PRDM4, PABIR3, ALG3, HS1BP3, FIGN, PIMREG, ATG13, LYRM1, EPB41L4A-AS1, MMAB, MTPN, SLC35F5, NMI, WASHC5, SCAF1, SMAGP, LOC284080, ALG13, CNTLN,
RPS6KB2, FERRY3, PABPC4L, SNORD114-24, BMP2, SMAD6, PTCD1, SHC1, C1orf210, NPC1, DMPK, CEBPB, DUSP19, PAFAH2, RNASEK, CERT1, GPHRA, MINPP1, DPY30, EBPL, POC1A, NOL12, CPNE4, SLC1A4, SNORA70,
AXL, CYREN, ANAPC2, LCK, RNF44, FBXL16, CMAS, SLC8A3, SLC20A2, NME1-NME2, NBL1, FABP4, RGL1, SOCS5, HYAL3, LINC00226, IGSF8, EXOG, SNORD45B, IGF2BP3, AREL1, DNAJC13, IFIH1, ZBED8L, HES5,
DIPK2A, SRRD, FIBIN, PISD, RAVER1, NLRX1, LOC440434, IQSEC3, FCGR2A, DEPDC4, ETV1, ANKRD52, CCR2, PTGDR, RAD1, CNST, MIDEAS, ARHGDIB, LACC1, RNF144B, RIN1, CNGB3, GNGT2, FBXL8, C1QTNF6,
TLNRD1, LSM1, CTSF, KDM3B, RAP1GDS1, IKZF5, SLC30A1, CHMP4A, KDM6A, LOC400654, ADD1, DSG2, INE1, EEF1A2, PLA2G15, PLVAP, CCDC85B, TEDC2, RAB36, NOCT, ST20-AS1, NCSTN, SPATA31G1, CDC26, PNLDC1

Link: http://www.ncbi.nlm.nih.gov/gene/2353
